MYB61 binding targets (part 2 of 2)
Arabidopsis thaliana, Plant Cistrome DAP-seq (O'Malley et al. 2016)

Family: MYB
Product: myb domain protein 61
GEO sample: GSM1925461
Assay: DAP-seq on PCR-amplified, unmethylated leaf genomic DNA
Peaks: 14601
Target rule: peak summit from 1,000 bp upstream to 200 bp downstream of the gene start

Genes with a peak near their start, continued:
AT5G17160, AT5G67340, LOX6, MT1C, AT1G73920, HCF152, RWP1, AT1G36745, PUP3, KCS13, AT2G45870, AT1G75800, AT1G78480, ARPC3, ROPGEF4, AT1G59910, AT3G59190, AT3G27360, CRR4, AT4G10360, AT1G02770, AT5G24340, AT3G26960, ROP1, AT5G25840,
NRT2.3, AT3G46870, BIO1, AT3G55060, AT4G01335, pBRP2, SYN1, PRA1.A2, DRT112, AT1G05650, AT3G21650, AT1G04680, AT3G29305, AT3G05602, UMAMIT8, RTFL14, SR45a, AT5G63180, AO1, RTFL15, APG2, AT1G35250, AT4G27570, AT2G17680, GRX480,
ACBP2, AT3G06170, AT1G72950, AT1G75460, AT4G22785, AT5G18150, PBD2, CYP93D1, AT5G27920, AT4G27130, AT3G50990, CDC20.2, AT5G40190, AT3G27884, ABCB7, MEE60, AT2G30350, AT1G22290, AT3G61947, AT2G35830, AT3G58830, TBL31, AT4G31320, AT5G40070, PRS3,
AT3G26950, AT3G48860, AT5G57650, HVT1, AT1G60783, AT5G24640, EMB269, ZCF37, AT2G04790, TRM20, AT1G15860, AT4G31210, AGL61, MCCA, AT5G02540, PEX3-1, AT3G22800, MLP168, AT1G66480, AT1G33080, AT1G14170, AT4G36945, ACR6, AT2G44820, COQ3,
AT4G20040, AT2G43180, AT3G56600, AT5G11990, AT5G09910, AT3G57110, AT3G23245, AT1G11785, HK2, KNAT7, EMB1144, RRA3, LPLAT1, OFP15, CER4, NS1, LOS4, AT4G34920, AT1G78110, BLH6, SRF3, HUB2, ATB' GAMMA, THO5, AT2G40250,
AT4G25320, AT4G26980, AT4G26380, AT4G20325, EMB1135, PDIL2-3, LSMT-L, AT4G28740, AT3G51220, AT1G34220, SWI3B, PGK, HSFB3, AT2G36295, LHY, CYS2, AT2G47360, AT4G21926, FIP1, ST4B, GCD1, AT2G46290, SD2-5, MRPL11, AT4G32470,
AT5G26080, AT1G34500, ALDH2B7, AT2G17760, AT3G31430, AT1G63100, WNK10, AT1G67570, AT3G51930, IDL1, AT4G10080, HA2, AT4G23740, AT3G20510, AT5G35480, AT5G23550, NEK5, AT3G63450, PGIP2, RRC1, AT5G09240, AT2G18600, AT1G53801, AT3G59052, ABCG2,
AT3G05425, MUB4, PAL1, AT3G62730, GCP4, AT3G27800, AT3G05936, AT1G73655, AT1G51560, EDA3, AT1G08005, AT1G52140, SPD1, SBT1.3, AT3G11560, AT1G33170, PDIL5-3, AT2G33705, AT2G33360, AT2G33430, AT5G43403, AT5G39600, CYP96A4, AT3G11320, AAE18,
DUF7, AT5G56260, EMB1270, PH1, AT5G39560, HYD1, AT5G23760, GUN1, CYP81D7, AT4G01730, SOL1, MFP2, AT2G02720, AT1G64370, AT1G16800, PGAZAT, AT5G18920, AT5G03010, AT1G55210, AT1G70782, UXS3, UNE7, AT3G06460, CASP5, AT1G64460,
ATPD, AT1G22067, KCS18, C4H, SEN1, AT2G04410, AT3G56820, KCS11, AT2G16250, AT3G45070, PSK4, ADT4, AT1G04171, AT4G26790, AT5G19210, ABCI15, NP3, PP2-B7, MAPKKK14, AT3G08636, AT4G12230, AT5G26731, AT2G03380, AT1G26160, CO,
AT4G32350, NIP7;1, AT5G38980, AT3G18960, TRM13, ARSK1, PECT1, AT5G65580, AT1G61670, AT3G07290, AT3G55640, AT3G61680, AT5G58160, PWP2, PTAC18, AT3G29680, U1-70K, LBO1, AT5G50000, AT4G16444, AT1G34480, AT5G20550, AT2G45750, AT4G09880, ATPXG2,
TIC110, AT1G44085, AT2G14288, AT2G43640, AT4G19480, AT4G15120, HSP93-III, AT1G80865, AT5G59385, CUL3, AT5G52180, PTAC13, AT4G39970, ACLA-3, NF-YC4, ACD32.1, AT3G13760, CW7, AT1G28815, AT5G55450, AT5G46900, AT4G15545, AT5G46080, KEG, AT3G61755,
AT3G11210, AT3G49900, AT2G18770, TRX-M4, SHS1, AT5G24620, SUVH7, AT2G33255, ACP1, SMO2-1, AT3G54085, AT5G05530, AT5G43690, AT5G06970, AT1G26500, AGP19, HIT1, AT1G76550, DML2, AT3G48880, AT3G41761, NIT1, AT4G00695, AT2G36290, AIP3,
AT2G45610, AT5G57860, ERF12, AT3G19184, AT3G27570, MIR858a, AT5G17650, SIEL, AT5G26262, AT2G22370, AT4G35170, AT4G24840, GAMMA CA1, AT3G32905, AT3G08570, CAX11, AT2G22600, AT1G63140, AT5G07475, AKR4C10, AT3G51642, BZIP17, AT1G04300, AT2G29710, emb1644,
PLP8, LCR12, AVP1, AT4G27875, APG5, GATA7, ILL6, AT5G17795, IAA15, AT2G36330, MIR843, CAB1, AT3G14330, AT1G06010, AT3G50860, AT4G39470, GTB1, UBP9, DIR6, PREP2, ZWI, AT1G30130, AT2G05632, WIT1, AT3G21320,
AT5G22070, AT5G37550, AT5G60980, RECQSIM, AT1G10900, RHA3B, AT3G47840, AT3G03700, ULI3, AT5G65170, GSTF11, AT1G61475, AT3G19650, AT3G03773, SNOR105, AT5G54240, AT5G14970, AT1G32630, ALMT12, AT2G21480, AT5G16730, AT1G05290, AT5G39570, AT1G26300, YUC6,
Hop2, XBAT34, AT1G47350, AT1G06923, TT2, AT2G46375, AT3G29240, NUDX23, CDKD1;1, AT4G12530, AT1G79640, ATG8E, AT3G50120, AGO7, CYP84A4, MAPR3, AT2G28410, AT1G22610, AT2G47370, AT5G24500, HAT3, AT3G50674, AT2G29600, AT5G48020, AT1G62333,
AT5G57670, AT1G62030, AT1G30750, AT3G50764, EXPA16, AT2G15260, AT4G24350, TAS1A, AT5G17110, AT2G41170, EXLA3, WRKY62, AT1G53285, CNBT1, AT2G17787, CNGC6, LCR1, IRX12, AT5G14150, AT5G34829, STRS1, PRA1.B2, PSAD-1, AT1G18170, AT2G24560,
PRP40C, PFD1, NF-YC1, RPN5B, RMA3, AT2G42760, XT1, MEE38, UGD2, AT4G12380, AT1G70050, SPL7, AT3G06665, NIMIN-3, RABA5a, AT2G32430, MEF3, AT1G06000, OLEO1, AT4G26385, AT4G39235, AT1G14688, MLO15, AT1G31960, AT4G22560,
AT2G43740, AT1G12451, AT3G26850, CHX9, AT5G03000, AT2G28870, AT3G04890, AT1G75640, KCS7, AT3G60780, LSH1, IPK1, AT2G35490, AT3G03030, AT4G31620, AT5G13830, ABA4, MEE20, AT2G01330, GAUT11, RXF26, AT5G59050, arpc2b, SUC2, AT1G75166,
AT1G24600, AT1G15385, BT4, AT1G65907, SPL4, PBG1, AT2G15500, UGT74D1, NAC005, FHL, AT3G23750, BCAT4, AT5G14410, AT2G44230, AT1G72410, IAA28, AT1G08790, AT3G17675, AT4G03410, AT5G51380, AT1G24140, AT1G55050, SYP61, WOX10, AT1G06480,
AT1G70130, AT1G26640, SMT1, ALDH3F1, AT5G67610, FLA9, AT4G12710, TPR14, AT1G64255, AT5G03430, AT3G51135, AT3G62710, ARF1, AT1G75560, EMB3006, AT4G11177, MBD8, mSFC1, GSA1, AT3G48840, DUF4, MSRB4, ATIM, AT1G27900, NPQ1,
AT1G16860, TRP1, VRN1, TRM6, AT3G15870, AT3G30805, PMEI1, AT1G79300, AT3G52765, OPT8, AT1G68660, AT1G67170, AT4G26365, RANGAP1, TIFY8, AT1G23850, AT1G44940, AT5G37480, AT4G13220, AT3G50200, AT1G19485, AT1G09480, AT5G53710, LCV1, AT5G55440,
RAB8C, AT1G74055, CTF7, CYP716A1, AT3G14100, AT5G01015, AT1G34047, AT3G61678, MSRB2, PDF1A, AT5G24820, AT2G35380, AT5G53570, LPR1, bZIP6, FOLK, B ALPHA, AT5G02990, ENODL14, AT4G09120, AT2G25360, RHA1, ATU2AF65A, GLN1;4, AT5G50423,
ATN1, ATA1, AT5G28780, AT5G11820, AT4G16550, AT3G24610, MTO1, AT2G37500, AT2G36300, AT5G35735, AT5G29054, AT1G22540, SRS6, AT2G45290, AT3G23460, GATL7, PUT1, AT5G46810, NCED5, MYB32, GRF9, AT3G05320, AT1G59970, AT3G21690, RPN10,
AT1G54530, TOP1ALPHA, TPR5, UVH6, AT1G36942, AT3G09450, OPR2, AT4G09731, AT5G22280, AAE15, CYP705A6, AT4G26370, AT5G54580, AT3G61980, CYCP1;1, AT5G47530, FADA, UGE1, MAC3B, AT1G79190, AT2G28960, AT3G45220, AT1G04420, AT3G44850, NF-YC6,
AT1G24320, NEF1, AT1G70430, AT1G10280, AGL75, GC5, SAUR28, PDE329, ICU2, EMB2795, AT5G55010, CYP710A2, AT4G06599, TRM3, AT4G13790, AT1G64628, PAL4, AT1G51730, AT4G11680, AT5G15870, AT2G06090, NTMC2T5.2, AT1G28830, WRKY56, RGTA1,
PERK11, TBL33, cpHsc70-2, AT1G01250, AT1G03920, AT3G50123, AT1G10610, MEF22, AT2G38010, AT1G49230, AT3G26445, AT3G51230, AT1G45010, VAMP721, APT4, NTT1, AT4G38690, AT1G31490, BIL4, RTH, AT4G29240, AT5G42655, RLK1, U11/U12-31K, AT5G25080,
NF-YC9, AT1G56310, AT5G22700, AT1G06790, AT1G02110, HDA9, ESR1, EXO70D3, XRN3, PSAT, AT3G47070, SMP1, AT5G66230, NET3C, AT3G13227, SCPL49, AT4G10400, AT5G41270, AT3G55735, AT5G09655, TLP9, FaTA, AT4G28290, AT5G20190, UGT85A5,
TIF3B1, MPK10, GulLO5, CYCD3;1, chx28, NAC014, AT2G01023, XTH25, AT1G21400, GAUT2, AT3G61400, AT3G11450, AT2G27980, AMI1, KPL, AT3G51660, ABCI12, AT5G25300, AT5G15180, CM1, CYSC1, AT5G10410, AT1G01115, AT1G66310, AT5G40500,
PGSIP3, AT5G07570, BAS, AT5G14470, AT1G28820, AT2G43945, SAM1, AT1G52660, ATR2, AT3G62735, CLS, AT2G46220, AT2G24880, KCS19, HVA22D, UGT72B3, AT3G51400, BGLU46, SKP2B, AT1G56385, AT5G36920, AT5G38070, AT3G28216, AT3G11890, AT5G38950,
AT2G45040, HEME1, CYP86B1, PBRP, EMB2765, AT3G06970, AT4G00560, RAP2.1, CB5-B, AT4G39955, AT1G50180, AT3G22620, AT5G57655, MEMB11, ADF7, AT1G52860, AT2G18370, AT1G06700, AT1G72120, AT2G13950, MEE32, MYB6, AT5G44350, AT4G26130, AT3G14380,
AT3G18957, AT2G22420, MIR823, BLH7, AT3G22430, AT2G31730, AT1G06960, AT5G55860, SHM1, AT2G13720, ABCG19, SCO2, AT5G45180, AT5G38790, AT4G01260, LysoPL2, AT1G51310, MIR866, AT2G46550, AT1G51745, AT1G48860, AT3G56730, AT1G72240, ZFWD1, AT4G17620,
AT2G43630, DRP5A, YLS2, DGL1, AT1G47970, AT1G26515, AT3G01980, AT3G60340, HMGB5, TIP5;1, AT5G66090, AT3G05725, MCM9, LUP5, PDF2, AT2G19360, DD11, AT5G48710, ALKBH2, HSP70, AT5G28781, AT5G17820, TPR2, AT4G28770, PPD1,
EDR2, AT1G44920, PSD3, LTP6, MFDX2, ARO1, AT1G53550, GXM2, AT1G16480, AT1G59790, AT2G32050, AT3G26115, AT5G53590, AT4G12220, AT1G34640, ZAT6, AT3G49330, AT4G14548, AT4G20760, SK41, AT3G62180, AT1G08160, AT3G62097, scpl42, AT4G03170,
AT5G55508, AT3G05858, AT3G15180, ARA7, AT2G42360, UMAMIT36, AT1G50950, AT3G54630, AT1G77220, AT2G46490, SUS2, AT5G01160, AT4G37480, AT2G46120, AARE, CLPC1, sks8, AO4, AT1G22410, AT1G26220, ADT6, HOG1, UBC34, AT1G52630, SNOR108,
ATMAP65-6, CHX19, AT5G14160, AT1G26815, CK1, AT3G52320, AT2G22821, PPa5, DOT5, WOX14, ANX1, SWEET9, AT5G52330, AT2G24600, AT5G01010, mtACP3, AT1G33290, AT1G68070, MTPB1, scpl10, G18F, AT3G33530, AT2G26750, AT5G55950, AT2G29070,
AT1G75290, AT3G09340, GSTU28, AT5G24460, AT5G66790, NIG, AT1G55830, MEE26, PPCK2, AT1G52820, AT4G09587, AT1G03502, CASP2, AT2G35208, AT1G59780, AT4G14900, SP1L5, EMB1080, MYB56, FUT12, AT5G40700, AT1G05860, AT3G04750, AT5G16680, SAB,
PRA1.A3, AT4G16360, AT5G11880, AT4G32140, PUX5, AT1G66460, AT3G29330, AT4G30790, AT5G67488, AT3G08890, AT2G26600, NHL25, DPBF2, AT3G49551, AT1G21590, AT3G49320, AT2G42270, AT1G19690, FTSH1, AT1G70340, AT5G19485, AT2G21670, SCL30, AT2G21990, AT3G24600,
AT1G15120, AT4G27620, AT1G31319, AT1G53340, AT5G14980, GRF12, MIR393b, AT5G19440, cICDH, AT5G64010, AT1G73530, LEJ1, RABA4D, WRKY24, IMS1, AT5G03620, AT4G01670, SEP2, AT1G48160, RABB1C, AT5G16040, AT2G18917, GIS, TCTP, AT1G34350,
AT5G36930, TPX1, AT5G57080, UGT71D1, LTP5, EMB2762, AT4G02340, YUC11, AT2G40450, AT1G05894, ELC, AT5G50175, PDIL1-4, AT1G24330, AT5G39010, RALFL4, VAMP726, WDR55, UBQ9, AT2G27285, AT1G72230, AT4G39756, AT5G39770, HCD1, GEA6,
COL2, AT2G42485, AT1G35830, LDOX, AT1G76960, AT1G76070, AT5G45760, AT1G09220, AT3G44610, AT1G31370, AT5G03944, AGP2, AT1G49740, BIN4, AT3G18215, ECT1, SWEET10, AT2G03370, AT5G64816, ADR1, EMB3119, AT1G49250, AT1G64580, AT1G21440, AT4G02660,
AT3G52350, TRM14, PYR6, AT3G11530, AT5G02580, AT2G21360, VPS34, AT1G01350, AT4G39320, AT3G01960, AT5G66340, AT1G77520, AT4G37520, ARA-2, AT1G66020, MUB6, AT2G33855, ATL15, PRORP2, AT1G53290, STP11, AT1G22180, AT2G37480, MYB52, AT5G37430,
AT1G58007, AT3G44230, AT4G29450, ATCAD4, AT3G50682, AT2G16668, AT1G63070, AT3G05060, CDF1, AT5G39230, AT5G63195, AT2G28315, AT1G71170, AT4G29550, AT4G20390, AT5G42405, GIS2, MAMI, AT1G15190, AT4G21213, MYB25, AT3G13335, AT4G03940, WNK4, RLP55,
CYCP3;2, OFP16, AT5G33406, ABCI11, AT2G43340, LIP1, AT4G14096, OASB, SHM4, AT1G02540, AT1G03100, AT1G12050, AT4G04480, AT2G15695, AT1G03103, AT1G21540, AT3G04930, AT1G60400, UBC14, AT3G10260, MIR838, AT4G22470, P40, AGP11, AT1G72110,
AT3G41979, AT1G20040, CYP96A2, AT5G27370, AT4G38781, AT3G46410, AT5G38810, AT5G63410, AT3G27500, AT3G44810, AT3G46680, AT3G11150, AT2G19750, AT4G17280, AT1G19715, ATNTH1, AT2G15710, AT4G10603, AT2G14860, AT1G62978, AT5G24760, AT2G16365, AT5G51980, CYTC-1, AT3G53590,
AT5G03250, PnsB4, AT1G06265, QWRF4, AT5G04160, AT5G45700, EMB2271, RALFL24, AT2G36500, AT3G60770, AT2G45940, AT3G46160, AT2G35120, REV3, AT3G29080, AT4G30910, AT5G06570, AT1G36992, AT1G69523, AT2G31800, AT3G46658, AT1G29710, LAX3, CPFTSY, AT4G26580,
ERD2B, AT2G38580, AT5G05100, CP1, LOX1, AT5G37490, AT3G01961, ZIP3, PLC1, FTSH12, ROP2, TRM31, AT1G77855, RPT3, AT4G18660, AT1G66650, AT2G29210, GLN1;5, DFL2, MYB39, AT1G76370, MAM1, AT1G67148, AT4G01870, MS2,
AT1G17630, AT1G76065, HSP17.6A, AT4G25580, AT4G37820, ENODL4, AT4G38780, ADSS, MYB33, MPK6, WRKY7, MIR157c, GATA10, AT1G18735, CKX4, AT1G74790, AT2G47895, AT4G36470, ORC1B, AT1G79290, AT1G04800, CYP86A8, XIG, CAD9, AT2G47310,
AT3G49730, AT1G62730, NPC5, AT3G59470, XW6, AT3G45490, AT2G38823, AT2G34380, LARP1b, LCR4, AT5G37450, AT1G68270, XTH12, AT2G24592, AT5G47700, AT3G16010, AT4G16330, AT5G56670, AT5G53451, AT4G12870, AT1G74460, AT3G52170, EMB3131, EXO70H8, AT4G02300,
AT4G38050, AT5G22200, FTSZ2-2, AT5G10060, AT1G31935, ABF3, AT5G47400, EXO70A2, OFP5, XK-2, AT4G24070, AT1G21340, AT2G41040, ACT11, AT3G04540, AT1G11360, AT4G32870, AT2G31210, ERF-1, FKD1, PEX11E, BOU, ATRZ-1A, AT4G29415, AT5G10050,
ATRAD17, UGT73B2, AT2G36170, AT3G50280, EMB2107, PMI15, AT5G15200, AT5G53720, P5CS1, AT3G53370, AT3G12880, AT3G04360, PTAC5, BAG4, AT1G07885, AMS, AT1G02550, AT1G75600, AT5G05130, AT2G10260, AT3G60450, AT3G60760, GulLO3, AT5G14990, AT4G31875,
AT5G06930, HB27, AT5G37410, AT3G58600, AT1G48570, AT4G26940, 4CL8, AT3G13240, ACLA-2, AGP10, AT1G75580, AT2G42480, AT5G43100, GSTF9, RAD52-2, emb2742, PFK4, LPPgamma, ALDH3H1, AT1G01880, ABCB26, AT2G40113, AT1G73110, RKL1, AT2G38150,
AT2G22807, AT5G53910, AT2G14289, ZFN1, AT2G03505, AT5G16740, CPK33, PRA1.G2, AT1G05330, AT2G40925, AtMT4a, cdc2cAt, AT3G26350, AT5G06190, AGP30, AT1G67328, WLIM1, AT3G11780, AT2G11852, AT4G35270, AT1G04290, AT5G61865, AMSH2, AT4G28300, AT1G07702,
DTA4, AT1G04140, AT1G08040, AT5G03180, AT3G24230, BGAL8, AT1G69526, PLDBETA1, AT2G45685, AT5G44720, PD1, RTM2, AT1G03650, CLT1, AT1G55090, IQD11, AT2G46520, AT4G30670, AT4G14100, GCP1, ABCB15, PHO2, AT5G45470, AT5G65660, G4,
AT3G30222, RRP41, AT1G29530, AT4G34540, AT1G28680, AT5G38160, AT3G06470, MTM1, WRKY25, AT5G47710, LBD38, AT5MAT, AT4G25600, AT3G63233, AHA10, AT2G14710, AT4G39530, SK2, AT3G63445, DHNAT1, AT1G80220, AT1G22470, AT4G36590, AT2G34190, IRX3,
TFL1, CPI1, AT4G01740, AT3G03560, AT4G30040, AT5G45475, AT4G28775, U2AF35B, AT2G35220, AT1G61590, ASL9, RNEE/G, AT5G35450, AT5G15790, ECHID, ACLB-2, AT2G17140, AT1G13200, OMR1, AT1G27050, MEE22, GolS10, AT5G23950, LAP5, AT5G17010,
NPQ4, AT2G46915, PES1, DGAT3, LPP3, AT2G31850, AT5G29070, AT3G04780, XRCC2, QRT3, AT1G60000, AT4G29260, LOG5, AT4G25635, AT1G58242, POM1, IRX15-L, AT2G22241, AT5G56770, EME1A, AT3G48400, AT4G39925, AT3G61950, AT5G52552, AT3G15860,
AT5G22920, AT1G74240, AT1G80530, AT5G55565, AT3G11630, AT5G45730, AT5G20870, AT1G55790, AT1G50510, RD19, AT5G58375, AT2G05812, IMPA-7, CLPP4, AT5G15880, AT1G19930, AT4G32440, AT1G49990, AT2G42020, NADP-ME4, CYCD4;2, TSBtype2, AT1G34575, AT5G15640, ATKDSA2,
UBC12, RBP47A, ESC, RCI2B, SR1, GL2, AT5G49180, AT1G15830, NAC088, AT5G48110, AT1G16870, AT4G05340, AT4G05620, AT3G51720, ERD7, ATRPAC42, AT2G28240, ATG8G, AT2G35765, ATHSRP54A, AT1G63550, CYP721A1, AT1G20770, SSP4, AT3G63320,
COL4, AT5G24810, ASD1, AT3G24780, TLP-3, GLY2, AT1G80745, AT5G36002, AT2G25970, AT1G23560, AT1G36675, AT2G38646, AT2G47500, AT2G29020, MIR869, AT1G61688, AT3G03845, AT5G33421, LSH9, GRF7, AT4G13450, AT1G16310, AT3G07750, AT3G47980, AT2G43800,
AT2G27570, AT4G16162, CDPK19, AT2G47640, FLA13, AT2G43780, AT5G44760, MIR159a, AT2G44430, AT1G11320, AAP7, PAL2, MES16, AT2G38240, AT1G24350, PER64, AT3G48550, P1R1, CRK32, AT4G30570, AT3G04440, DDL, AT3G29034, AT2G32090, AT1G74250,
AT1G06120, AT2G36340, MLP423, AT5G16340, AT3G17845, AT3G14730, AT1G75150, AT5G09630, AT5G66830, AT3G61270, AT2G11623, AT2G18721, TUB3, AT2G23690, GLX2-5, UCP2, AT3G20850, ATXR6, AT3G57620, NAC006, AT2G38304, IQD23, APT1, AT5G28060, AT4G03220,
AT3G19120, AT1G56720, DEG15, UCC3, AT1G04770, WDR5b, ROC2, AT4G02420, AR192, AT3G45080, AT5G44578, NFU5, AT2G47680, AT4G19970, TED6, AT1G69420, OBE1, AT2G41475, AT5G25750, PCL1, RKF2, PBP1, DSPTP1, AT1G57906, AT1G23650,
AT2G37540, AT1G78550, AT5G50420, AT4G36820, AT5G19230, CIPK8, AT5G65620, NF-YC7, AT2G36350, HOS3-1, AT1G20290, AT4G31360, MLS, AT4G38660, AT5G57760, STY8, RPL9, AT5G04810, AT1G29880, AT3G10350, AT3G25910, AT1G02420, AT2G21570, AT5G47130, VEL2,
AT3G02880, AT3G47836, AT5G21378, AT1G21470, AT4G38030, MIOX1, AT1G29850, AT1G01710, AT1G33710, AT3G48180, AT5G09880, APX5, AT5G38310, AT5G56070, CSY5, RGF2, ATL5, CYP77A9, SEC15B, AT5G60310, AT2G34186, CRK31, MYB3, AT3G29630, AT5G64090,
DRL1, AT2G31820, AT3G49840, CPL3, MYB69, AT1G47280, FTSH11, AT3G27200, AT2G21500, AT1G74360, AT1G11270, AT1G08710, PnsB5, ACLB-1, AT3G28220, PMEPCRF, AT5G63350, GDCH, LACS9, AT3G42728, MPS1, AT1G06650, AT2G16580, SK42, AT3G51050,
AT2G28105, AT5G07150, AT4G39230, NRT2.6, AT5G49350, DCP5-L, GGT3, AT2G28625, TDP1, AT3G45880, AT5G47440, AT2G24460, AT3G44450, bZIP48, PROPEP3, NGA3, MPK1, TET14, VPS45, AT4G11690, AT4G19420, EMB1586, TRX1, AT2G12646, MIR168b,
HTA12, AT2G20463, AT1G20816, AT3G49440, AT1G22980, AT5G26800, AT5G48560, AT3G46630, ABCB28, GAS41, PUP6, AT1G64625, LAC12, GAMT1, AT1G04990, AT1G02030, CKS1, AT4G23760, rps15ab, AT1G49650, AT3G51440, IRX9, NTL8, AT2G19080, AT1G72900,
AT1G48980, AT3G52240, AT3G26730, BHLH100, AT3G26430, RLP12, AN, NPGR2, AT5G10770, AT2G16019, AT3G10060, AT3G08020, AT5G25360, HHP1, SAM-2, HAK5, AT5G61520, AT2G28130, AT5G02910, SAUR27, AT1G19170, TPS4, AT1G50691, AT5G08500, AT3G60805,
PDLP4, AT3G50850, AT5G58530, AT2G01610, VAP27-1, APG7, FAC19, AT5G13520, NAC058, AT3G49060, APL1, AT1G52315, AT5G12440, AT5G35300, RALF1, NYE1, ABCI19, AT1G23680, AT4G09160, AT5G59770, AT1G75160, AT4G37710, AT5G56820, GEM, AT4G22485,
AT5G52150, XTH32, AT2G23945, AT5G59460, AT2G22660, AT2G48100, AT2G11522, AT5G05945, AT5G17090, BASS2, AT1G11340, PGL5, scpl29, SRT2, AT5G16640, AT4G27190, EXO70G2, AT3G19460, AT5G19390, FRA8, AT2G42990, AT3G19895, AT5G23280, AT1G16960, AT5G62350
